Organism: Homo sapiens
Source: DGIdb

Targets (37):
- NEUROD1 (neuronal differentiation 1): NCI
- NR4A1 (nuclear receptor subfamily 4 group A member 1): NCI
- CYP1A2 (cytochrome P450 family 1 subfamily A member 2): DTC
- THPO (thrombopoietin): DTC
- TP53 (tumor protein p53): DTC
- VDR (vitamin D receptor): NCI
- MUC2 (mucin 2, oligomeric mucus/gel-forming): NCI
- NR5A1 (nuclear receptor subfamily 5 group A member 1): NCI
- ADM (adrenomedullin): NCI
- RAB9A (RAB9A, member RAS oncogene family): DTC
- CYP2D6 (cytochrome P450 family 2 subfamily D member 6 (gene/pseudogene)): DTC
- BIRC5 (baculoviral IAP repeat containing 5): NCI
- CYP2C19 (cytochrome P450 family 2 subfamily C member 19): DTC
- CD55 (CD55 molecule (Cromer blood group)): NCI
- CYP3A4 (cytochrome P450 family 3 subfamily A member 4): DTC
- MDM2 (MDM2 proto-oncogene): NCI
- MAPK1 (mitogen-activated protein kinase 1): DTC
- NPC1 (NPC intracellular cholesterol transporter 1): DTC
- CYP2C9 (cytochrome P450 family 2 subfamily C member 9): DTC
- BGLAP (bone gamma-carboxyglutamate protein): NCI
- MAPK3 (mitogen-activated protein kinase 3): DTC
- KRT19 (keratin 19): NCI
- CDKN1B (cyclin dependent kinase inhibitor 1B): NCI
- HPGD (15-hydroxyprostaglandin dehydrogenase): DTC
- SMN2 (survival of motor neuron 2, centromeric): DTC
- ATAD5 (ATPase family AAA domain containing 5): DTC
- PKM (pyruvate kinase M1/2): DTC
- HRAS (HRas proto-oncogene, GTPase): NCI
- PLG (plasminogen): NCI
- SLC2A4 (solute carrier family 2 member 4): NCI
- CGB5 (chorionic gonadotropin subunit beta 5): NCI
- MAPK10 (mitogen-activated protein kinase 10): NCI
- MAPT (microtubule associated protein tau): DTC
- DSG1 (desmoglein 1): NCI
- MYC (MYC proto-oncogene, bHLH transcription factor): NCI
- ERBB2 (erb-b2 receptor tyrosine kinase 2): NCI
- SMN1 (survival of motor neuron 1, telomeric): DTC

Compound: PD-98059
